Organism: Homo sapiens
Source: Harmonizome dataset HMDB Metabolites of Enzymes
Set type: metabolite
Association: protein-metabolite associations by manual literature curation
Measurement: association by literature curation

Genes (9):
MPO, SERPINC1, UGT1A6, UGT2B4, UGT1A1, F10, UGT1A4, UGT1A9, UGT2B7

Gene set: Enoxaparin
Link: http://www.hmdb.ca/metabolites/HMDB15356
